Organism: Homo sapiens
Source: miEAA, miRPathDB GO Molecular function mature

microRNAs (4):
hsa-miR-30d-3p, hsa-miR-30a-3p, hsa-miR-30e-3p, hsa-miR-335-3p

microRNA set: uridine-diphosphatase activity
